Organism: Homo sapiens
Source: miEAA, miRPathDB GO Biological process mature

microRNAs (17):
hsa-miR-100-5p, hsa-miR-1238-5p, hsa-miR-1255a, hsa-miR-1255b-5p, hsa-miR-3144-5p, hsa-miR-3150a-3p, hsa-miR-3616-3p, hsa-miR-424-3p, hsa-miR-4464, hsa-miR-4748, hsa-miR-4758-5p, hsa-miR-491-5p, hsa-miR-495-3p, hsa-miR-548ad-3p, hsa-miR-6763-5p, hsa-miR-765, hsa-miR-8065

microRNA set: positive regulation of translational elongation
